Gene list: Meningitis
Species: Homo sapiens
Database: Harmonizome dataset DisGeNET Gene-Disease Associations
Description: Meningitis is a nervous system infectious disease characterized as an inflammation of the pia-arachnoid meninges. It can be caused by growth of bacteria, fungi, or parasites within the subarachnoid space or by the growth of bacteria or viruses within the meningeal or ependymal cells. Meningitis is a diffuse infection caused by a variety of different agents. (Human Disease Ontology, DOID_9471)
Link: https://www.disgenet.org/browser/0/1/0/C0497299
Set type: disease
Association: gene-disease associations curated from genetic association studies
Measurement: genetic association by data aggregation from genome-wide association and other genetic association studies

Genes (277):
NFKBIE, EXOC6B, XIAP, MPO, STS, UROD, ICAM1, NLRC4, IL13, IFNL3, MARCHF9, HCN2, COX8A, RAG1, CRK, FOXP3, MMP3, SH2D1A, ERAP1, PMP2, STAT3, RNF34, EGF, ACTA2, PIK3CB,
CSF3, APRT, LYZ, NOS3, C4A, SFTPA2, JAK3, GRAP2, WIPF1, NCOA6, NGF, PRNP, TBK1, CASP1, MMP8, ARHGEF7, PRTN3, CGA, LAMC2, FCGR3A, GORASP1, CPB2, ABCC8, BDNF, CFH,
MMP2, CCL8, CD47, TNFSF10, NCF2, RNF19A, FAS, CARD14, ITGAM, TLR3, CAMP, AADAT, MARCO, TGFB1, FST, AKT3, PRF1, PIK3R2, CYP51A1, FCGR2A, RECQL4, HLA-G, CD276, CCL3, APEX1,
CAV1, IL23A, THPO, PIGR, IL2RG, S100A8, VIM, IL4, CXCR4, AQP4, ARTN, SAMM50, OMP, BCL6, CRP, HLA-A, CD79B, HLA-DRB1, TNFRSF13C, LRG1, CTLA4, CTSB, LSAMP, MMP12, MBL2,
TNFRSF13B, ABCC11, PER2, EGFR, SFTPA1, IL31RA, C8A, KLRC4, ESR1, C8B, TNF, CD248, IL23R, STAG2, IL18, BLNK, DCTN4, CD274, CXCL11, MECP2, CHI3L1, SUMF2, IL1A, PECAM1, PIK3CG,
UBAC1, PDE7A, OAS3, BCL2, FN1, HCN1, RAG2, MEFV, OGG1, ROS1, C5, THBS1, CADM1, SLC11A1, AZU1, SLC46A1, KLK3, MASP2, PAGR1, MSC, CDS1, GALNS, HMGB1, NOD2, CD19,
CASP3, CCDC33, BPI, CBFA2T2, SYT1, MFAP1, STK32C, MMP9, IL1B, KYNU, CSF2, PRMT1, NTF3, LRRC8A, PIK3CA, WAS, LAMP3, PARP1, IL1RN, IGFBP2, CFP, MIF, BATF, IL12A, FCGR2B,
TCF3, NCF4, NDE1, MDK, ABCB6, ARHGEF28, CARD9, PIK3R1, CYBA, MAPK14, IFNG, NCF1, AIMP2, HLA-DPB1, TLR9, UBAC2, PTPN22, NLRP3, ITGAL, PPP1R13B, COL11A1, PIK3CD, GDNF, POLDIP2, CXCL1,
ATN1, IL6, AGRP, AMBP, BTK, SERPINE1, DNASE1L3, VANGL1, FCGR1A, TCF12, CXCL9, HSP90B1, C4BPA, YAP1, C5AR1, ACTB, FBN1, HLA-DPA1, DDX56, CXCL8, NEU1, CAT, ADAM17, MAPT, AHSA1,
GYPC, MAPK1, ANP32B, CYBB, STAT4, PYCARD, RELA, ALB, IGLL1, NTRK2, ICOS, CD79A, IL17A, TLR2, TLR4, HLA-B, S100A9, ERBB2, PRDX2, PPP1R12C, ITGB2, CRYAB, CYBC1, C9, CXCL10,
GC, IGH, P2RY6, GAST, RHOF, CALCA, WDHD1, LGALS9, ACTA1, MYD88, TIMP1, TBC1D22A, LGALS3, CR2, IL10, TNFSF13, OAS2, RAET1E, NEURL1, LDLR, CNTNAP1, IRAK4, RIPK2, C4B, ENOSF1,
CCR1, WNK1
